Organism: Saccharomyces cerevisiae S288C
Source: Gene Ontology annotations
Aspect: biological process
Evidence codes: IEA electronic annotation

Genes annotated directly (1):
- KRE5 (Kre5p): involved in, IEA

GO term: UDP-glucosylation
The covalent attachment of a UDP-glucose residue to a substrate molecule.
Identifier: GO:0097359
Parent terms: is a UDP-alpha-D-glucose metabolic process
